Structure: AWCL
Species: Caenorhabditis elegans
Database: Alliance of Genome Resources curated wild-type expression
Description: Amphid wing cells, neurons having ciliated sheet-like sensory endings closely associated with amphid sheath
Identifier: WBbt:0003827
Parent terms: is a lateral ganglion left neuron; is a AWC; is a head neuron; part of amphid left sensillum

Genes expressed here (130):
- ace-2 (Carboxylic ester hydrolase): (Nematoda Life Stage, in situ reporter) PMID:12911746
- age-1 (Phosphatidylinositol 3-kinase age-1): (Nematoda Life Stage, in situ reporter) PMID:22701676
- aho-3 (Alpha/beta hydrolase domain-containing protein aho-3): (Nematoda Life Stage, in situ reporter) PMID:22512337
- arcp-1 (ANK_REP_REGION domain-containing protein): (Nematoda Life Stage, in situ reporter) PMID:31757604
- arr-1 (Beta-arrestin arr-1): (Nematoda Life Stage, in situ reporter) PMID:15878875
- arrd-4 (Arrestin C-terminal-like domain-containing protein): (Nematoda Life Stage, in situ reporter) PMID:33378642; (Nematoda Life Stage, in situ reporter) PMID:15693946
- bra-1 (MYND-type domain-containing protein): (Nematoda Life Stage, in situ reporter) PMID:11353865
- C39D10.5 ('chromo' domain containing protein): (Nematoda Life Stage, in situ reporter) PMID:19875417
- calf-1 (CAlcium channel Localization Factor): (Nematoda Life Stage, in situ reporter) PMID:19718034
- cank-26 (Cilia- and flagella-associated protein 157): (Nematoda Life Stage, in situ reporter) PMID:15693946
- ceh-36 (Homeobox protein ceh-36): (Nematoda Life Stage, in situ reporter) PMID:16921378; (Nematoda Life Stage, in situ reporter) PMID:14536063; 1 more
- che-6 (Cyclic nucleotide-binding domain-containing protein): (Nematoda Life Stage, in situ reporter) PMID:23886944
- che-7 (Innexin): (Nematoda Life Stage, in situ reporter) PMID:31917862
- clh-1 (CBS domain-containing protein): (Nematoda Life Stage, in situ reporter) PMID:33492228
- cng-2 (Cyclic nucleotide-binding domain-containing protein): (Nematoda Life Stage, in situ reporter) PMID:23886944
- cng-3 (Cyclic nucleotide-binding domain-containing protein): (Nematoda Life Stage, in situ reporter) PMID:15530424; (Nematoda Life Stage, in situ reporter) PMID:33378642; 2 more
- coel-1 (Tubulin-specific chaperone cofactor E-like protein): (Nematoda Life Stage, in situ reporter) PMID:24098140
- crh-1 (CREB homolog crh-1): (Nematoda Life Stage, in situ reporter) PMID:27720609
- dac-1 (Dachshund homolog dac-1): (Nematoda Life Stage, in situ reporter) PMID:15620651
- daf-11 (Receptor-type guanylate cyclase daf-11;guanylate cyclase): (Nematoda Life Stage, in situ reporter) PMID:32193370; (Nematoda Life Stage, in situ reporter) PMID:10790386
- daf-25 (Dauer abnormal formation protein 25): (Nematoda Life Stage, in situ reporter) PMID:21124868
- daf-41 (Co-chaperone protein daf-41): (Nematoda Life Stage, in situ reporter) PMID:25830239
- die-1 (C2H2-type domain-containing protein): (Nematoda Life Stage, in situ reporter) PMID:15306811
- dkf-2 (Serine/threonine-protein kinase dkf-2): (Nematoda Life Stage, in situ reporter) PMID:19671928
- dsc-1 (Homeobox protein dsc-1): (Nematoda Life Stage, in situ reporter) PMID:16236771; (Nematoda Life Stage, in situ reporter) PMID:19875417
- eat-4 (Major facilitator superfamily (MFS) profile domain-containing protein;putative vesicular glutamate transporter eat-4): (Nematoda Life Stage, in situ reporter) PMID:21304490; (Nematoda Life Stage, in situ reporter) PMID:33378642; 1 more
- egl-19 (Voltage-dependent L-type calcium channel subunit alpha): (Nematoda Life Stage, in situ reporter) PMID:26771544
- egl-2 (Potassium voltage-gated channel protein eag): (Nematoda Life Stage, in situ reporter) PMID:10559392
- egl-30 (Guanine nucleotide-binding protein subunit alpha): (Nematoda Life Stage, in situ reporter) PMID:23325232
- egl-4 (cGMP-dependent protein kinase;cGMP-dependent protein kinase egl-4): (Nematoda Life Stage, in situ reporter) PMID:12571101; (Nematoda Life Stage, immunohistochemistry) PMID:20220099
- elt-2 (Transcription factor elt-2): (Nematoda Life Stage, in situ reporter) PMID:19204119
- flp-4 (FMRF-Like Peptide): (Nematoda Life Stage, in situ reporter) PMID:15236235
- fozi-1 (Formin-homology and zinc finger domains protein 1): (Nematoda Life Stage, in situ reporter) PMID:16887832
- gcy-12 (Receptor-type guanylate cyclase gcy-12): (Nematoda Life Stage, in situ reporter) PMID:26434723
- gcy-14 (Receptor-type guanylate cyclase gcy-14): (Nematoda Life Stage, in situ reporter) PMID:16547101
- gcy-20 (Receptor-type guanylate cyclase gcy-20): (Nematoda Life Stage, in situ reporter) PMID:16547101
- gcy-29 (Receptor-type guanylate cyclase gcy-29): (Nematoda Life Stage, in situ reporter) PMID:16547101; (Nematoda Life Stage, in situ reporter) PMID:15620651
- gpa-13 (Guanine nucleotide-binding protein alpha-13 subunit): (Nematoda Life Stage, in situ reporter) PMID:33378642; (Nematoda Life Stage, in situ reporter) PMID:10192394; 1 more
- gpa-18 (G Protein, Alpha subunit): (Nematoda Life Stage, in situ reporter) PMID:33378642
- gpa-2 (Guanine nucleotide-binding protein alpha-2 subunit): (Nematoda Life Stage, immunohistochemistry) PMID:15342507; (Nematoda Life Stage, in situ reporter) PMID:9055081
- gpa-3 (Guanine nucleotide-binding protein alpha-3 subunit): (Nematoda Life Stage, immunohistochemistry) PMID:15342507
- hpl-2 (Chromobox protein homolog hpl-2): (Nematoda Life Stage, in situ reporter) PMID:23993094
- imb-2 (Importin N-terminal domain-containing protein): (Nematoda Life Stage, expression assay) PMID:31767767
- ins-22 (putative insulin-like peptide alpha-type 2): (Nematoda Life Stage, in situ reporter) PMID:19875417
- ins-26 (INSulin related): (Nematoda Life Stage, in situ reporter) PMID:19875417; (Nematoda Life Stage, in situ reporter) PMID:25128585
- ins-32 (INSulin related): (Nematoda Life Stage, in situ reporter) PMID:19875417
- ins-35 (INSulin related): (Nematoda Life Stage, in situ reporter) PMID:25128585
- ins-39 (INSulin related): (Nematoda Life Stage, expression assay) PMID:38769103
- inx-19 (Innexin-19): (Nematoda Life Stage, in situ reporter) PMID:17512411; (Nematoda Life Stage, in situ reporter) PMID:23093425
- jbts-14 (Transmembrane protein 237 homolog): (Nematoda Life Stage, in situ reporter) PMID:15693946
- K07C11.10 (BBSome-interacting protein 1): (Nematoda Life Stage, in situ reporter) PMID:15693946
- kap-1 (Kinesin-associated protein): (Nematoda Life Stage, in situ reporter) PMID:16492809
- kin-29 (Serine/threonine-protein kinase kin-29): (Nematoda Life Stage, in situ reporter) PMID:11832225
- kqt-3 (Potassium voltage-gated channel subfamily KQT member 1): (Nematoda Life Stage, in situ reporter) PMID:15797864
- kvs-1 (BTB domain-containing protein): (Nematoda Life Stage, in situ reporter) PMID:12533541
- lin-4 (ncRNA): (Nematoda Life Stage, in situ reporter) PMID:22692424
- mec-2 (Band 7 domain-containing protein;Mechanosensory protein 2): (Nematoda Life Stage, in situ reporter) PMID:34875684; (Nematoda Life Stage, expression assay) PMID:34875684
- mgl-3 (G-protein coupled receptors family 3 profile domain-containing protein): (Nematoda Life Stage, in situ reporter) PMID:18680713; (Nematoda Life Stage, in situ reporter) PMID:33378642
- mir-124 (ncRNA): (Nematoda Life Stage, in situ reporter) PMID:20176573
- mir-34 (ncRNA): (Nematoda Life Stage, in situ reporter) PMID:27905558
- mir-71 (ncRNA): (Nematoda Life Stage, in situ reporter) PMID:22876200; (Nematoda Life Stage, in situ reporter) PMID:31535080
- mls-2 (Homeobox protein mls-2): (L1 larva Ce, in situ reporter) PMID:20150279
- mps-1 (MiRP K channel accessory Subunit): (Nematoda Life Stage, in situ reporter) PMID:12533541
- mut-7 (Exonuclease mut-7): (Nematoda Life Stage, in situ reporter) PMID:23993094
- mxl-3 (Protein mxl-3): (Nematoda Life Stage, in situ reporter) PMID:23604316
- ncr-1 (NPC intracellular cholesterol transporter 1 homolog 1): (Nematoda Life Stage, in situ reporter) PMID:15509773
- ncs-1 (Neuronal calcium sensor 1): (Nematoda Life Stage, in situ reporter) PMID:11343658; (Nematoda Life Stage, in situ reporter) PMID:28143932
- ncx-4 (Sodium/calcium exchanger membrane region domain-containing protein): (Nematoda Life Stage, in situ reporter) PMID:23893482
- nhr-36 (Nuclear hormone receptor E75): (Nematoda Life Stage, in situ reporter) PMID:15620651
- nlp-1 (Neuropeptide-like protein 1): (Nematoda Life Stage, in situ reporter) PMID:11717458
- nlp-57 (Neuropeptide-Like Protein): (Nematoda Life Stage, in situ reporter) PMID:19875417
- nlp-7 (Neuropeptide-like protein 7): (Nematoda Life Stage, in situ reporter) PMID:15620651
- nphp-1 (Nephrocystin-1-like protein): (Nematoda Life Stage, in situ reporter) PMID:15693946
- nphp-2 (ANK_REP_REGION domain-containing protein): (Nematoda Life Stage, in situ reporter) PMID:25501555
- npr-15 (Neuropeptide receptor 15): (Nematoda Life Stage, in situ reporter) PMID:22124329
- nrde-3 (Nuclear RNAi defective-3 protein): (Nematoda Life Stage, expression assay) PMID:23993094
- nssp-62 (Neuropeptide-Like Protein): (Nematoda Life Stage, in situ reporter) PMID:19875417
- nsy-1 (Mitogen-activated protein kinase kinase kinase nsy-1;mitogen-activated protein kinase kinase kinase): (Nematoda Life Stage, in situ reporter) PMID:11336672; (Nematoda Life Stage, in situ reporter) PMID:15625192
- nsy-4 (Clc-like protein): (L2 larva Ce, in situ reporter) PMID:16880124; (L1 larva Ce, in situ reporter) PMID:16880124
- nsy-7 (Transcription factor nsy-7): (Nematoda Life Stage, in situ reporter) PMID:31767767; (Nematoda Life Stage, in situ reporter) PMID:19204119
- odr-1 (guanylate cyclase): (Nematoda Life Stage, immunohistochemistry) PMID:10774726; (Nematoda Life Stage, expression assay) PMID:33646120; 3 more
- odr-3 (Guanine nucleotide-binding protein alpha-17 subunit): (Nematoda Life Stage, in situ reporter) PMID:9459442; (Nematoda Life Stage, immunohistochemistry) PMID:9459442; 2 more
- odr-4 (Odorant response abnormal protein 4): (Nematoda Life Stage, in situ reporter) PMID:9590179; (Nematoda Life Stage, in situ reporter) PMID:24603482
- odr-8 (Ufm1-specific protease): (Nematoda Life Stage, in situ reporter) PMID:24603482
- oig-8 (Ig-like domain-containing protein): (Nematoda Life Stage, in situ reporter) PMID:28578929
- olrn-1 (G_PROTEIN_RECEP_F1_2 domain-containing protein): (Nematoda Life Stage, in situ reporter) PMID:17986337
- osm-3 (Osmotic avoidance abnormal protein 3): (Nematoda Life Stage, in situ reporter) PMID:16492809
- osm-6 (Intraflagellar transport protein 52 C-terminal domain-containing protein): (Nematoda Life Stage, in situ reporter) PMID:9475731
- osm-9 (Ion transport domain-containing protein): (Nematoda Life Stage, in situ reporter) PMID:9334401
- pef-1 (Serine/threonine-protein phosphatase with EF-hands pef-1): (Nematoda Life Stage, in situ reporter) PMID:11312268
- pitp-1 (DDHD domain-containing protein): (Nematoda Life Stage, in situ reporter) PMID:21502506
- pkc-1 (Protein kinase C;Protein kinase C-like 1B): (Nematoda Life Stage, in situ reporter) PMID:15920475
- pkc-2 (Protein kinase C;Protein kinase C-like 2): (Nematoda Life Stage, in situ reporter) PMID:28716951
- plc-1 (1-phosphatidylinositol 4,5-bisphosphate phosphodiesterase epsilon-1;Phosphoinositide phospholipase C): (Nematoda Life Stage, in situ reporter) PMID:23887678
- rdl-1 (Rentinal Degeneration 3-Like): (Nematoda Life Stage, in situ reporter) PMID:29282322
- rgs-3 (RGS domain-containing protein;Regulator of G-protein signaling rgs-3): (Nematoda Life Stage, in situ reporter) PMID:17196529
- riok-1 (Serine/threonine-protein kinase RIO1): (Nematoda Life Stage, in situ reporter) PMID:24929033
- sax-7 (Fibronectin type-III domain-containing protein;Neuroglian): (Nematoda Life Stage, in situ reporter) PMID:30117807
- shn-1 (Protein shank): (Nematoda Life Stage, in situ reporter) PMID:15620651
- slo-1 (BK channel;Calcium-activated potassium channel slo-1): (Nematoda Life Stage, in situ reporter) PMID:26771544
- slo-2 (RCK N-terminal domain-containing protein): (Nematoda Life Stage, in situ reporter) PMID:26771544
- sox-2 (HMG box domain-containing protein;Transcription factor sox-2): (L1 larva Ce, expression assay) PMID:31767767; (Nematoda Life Stage, in situ reporter) PMID:26341465; 1 more
- spp-9 (Saposin B-type domain-containing protein): (larva Ce, in situ reporter) PMID:32770079; (adult Ce, in situ reporter) PMID:32770079
- sra-13 (Serpentine receptor class alpha-13): (Nematoda Life Stage, in situ reporter) PMID:12736202
- srab-16 (Serpentine Receptor, class AB (Class A-like);Transposase): (Nematoda Life Stage, in situ reporter) PMID:19924784
- srbc-48 (G-protein coupled receptors family 1 profile domain-containing protein): (Nematoda Life Stage, in situ reporter) PMID:32433971
- srd-17 (Serpentine Receptor, class D (Delta)): (Nematoda Life Stage, in situ reporter) PMID:24782565
- sre-4 (Serpentine Receptor, class E (Epsilon)): (Nematoda Life Stage, in situ reporter) PMID:29293491; (Nematoda Life Stage, in situ reporter) PMID:19875417
- sri-14 (Serpentine Receptor, class I): (Nematoda Life Stage, in situ reporter) PMID:24782565
- srj-21 (Serpentine Receptor, class J): (Nematoda Life Stage, in situ reporter) PMID:29293491
- srj-22 (Serpentine Receptor, class J): (Nematoda Life Stage, in situ reporter) PMID:29293491
- srsx-3 (G-protein coupled receptors family 1 profile domain-containing protein): (Nematoda Life Stage, in situ reporter) PMID:19204119; (Nematoda Life Stage, in situ reporter) PMID:15620651
- srt-41 (Serpentine Receptor, class T): (Nematoda Life Stage, in situ reporter) PMID:29167374
- srtx-1 (G-protein coupled receptors family 1 profile domain-containing protein): (Nematoda Life Stage, in situ reporter) PMID:15620651
- str-199 (Serpentine receptor class r-10): (Nematoda Life Stage, in situ reporter) PMID:19875417
- str-2 (Serpentine receptor class r-10): (Nematoda Life Stage, in situ reporter) PMID:19204119; (Nematoda Life Stage, in situ reporter) PMID:10571181; 3 more
- tax-2 (Cyclic nucleotide-binding domain-containing protein): (Nematoda Life Stage, in situ reporter) PMID:33378642; (Nematoda Life Stage, in situ reporter) PMID:8893026
- tax-4 (Cyclic nucleotide-gated channel): (Nematoda Life Stage, in situ reporter) PMID:8893027
- tax-6 (Serine/threonine-protein phosphatase 2B catalytic subunit): (Nematoda Life Stage, in situ reporter) PMID:11879652
- tba-9 (Tubulin alpha chain): (Nematoda Life Stage, in situ reporter) PMID:20421600
- tbb-4 (Tubulin beta-4 chain): (Nematoda Life Stage, in situ reporter) PMID:20421600
- tbx-2 (T-box protein 2): (Nematoda Life Stage, immunohistochemistry) PMID:14750151
- tir-1 (ADP-ribosyl cyclase/cyclic ADP-ribose hydrolase;NAD(+) hydrolase tir-1;Sterile alpha and TIR motif-containing protein 1): (Nematoda Life Stage, expression assay) PMID:15625192; (Nematoda Life Stage, expression assay) PMID:31535080
- ttx-7 (Inositol monophosphatase ttx-7): (Nematoda Life Stage, in situ reporter) PMID:17158747
- unc-104 (Kinesin-like protein unc-104): (Nematoda Life Stage, in situ reporter) PMID:21771813
- unc-2 (Voltage-dependent calcium channel type A subunit alpha-1): (Nematoda Life Stage, in situ reporter) PMID:12878695; (Nematoda Life Stage, in situ reporter) PMID:26771544
- unc-43 (Calcium/calmodulin-dependent protein kinase II association-domain domain-containing protein;Calcium/calmodulin-dependent protein kinase type II): (Nematoda Life Stage, in situ reporter) PMID:15625192
- vdac-1 (putative voltage-dependent anion-selective channel): (Nematoda Life Stage, in situ reporter) PMID:26223767
- wrn-1 (ATP-dependent helicase wrn-1): (Nematoda Life Stage, in situ reporter) PMID:33646120
- Y55D5A.1 (Mediator complex subunit 8): (Nematoda Life Stage, in situ reporter) PMID:15693946
